Cell type: Myeloid cells, Intestine
Species: Mus musculus
Database: singleCellBase
Subtypes: Monocytes/macrophages
Papers: Macrophage-tumor cell interaction promotes ATRT progression and chemoresistance
Tissue: Intestine

Markers, PMID 31848709 (1):
Cd68
